Organism: Rattus norvegicus
Source: Gene Ontology annotations
Aspect: biological process
Evidence codes: IBA biological aspect of ancestor; IEA electronic annotation; ISO sequence orthology; ISS sequence or structural similarity

Genes annotated directly (6):
- Gga3 (golgi associated, gamma adaptin ear containing, ARF binding protein 3): acts upstream of or within, ISO
- Glmp (glycosylated lysosomal membrane protein): involved in, ISS; IEA; ISO
- Kics2 (KICSTOR subunit 2): involved in, IBA; ISO
- Lmbrd1 (LMBR1 domain containing 1): involved in, ISS; IBA; ISO
- Rtn4 (reticulon 4): involved in, ISS; ISO
- Sh3bp4 (SH3-domain binding protein 4): involved in, ISS; ISO

Genes annotated directly: involved in, ISO (6):
Cd81, Kptn, Lamtor5, Rab7a, Rraga, Rragc

Genes annotated directly: involved in, IEA; ISO (4):
Lamtor4 Mfsd1 Atp13a2 Szt2

Further genes annotated to more specific terms (26):
- M6pr (mannose-6-phosphate receptor, cation dependent)
- Ap3b1 (adaptor related protein complex 3 subunit beta 1)
- Ncoa4 (nuclear receptor coactivator 4)
- Ndp (norrin cystine knot growth factor NDP)
- Igf2r (insulin-like growth factor 2 receptor)
- Snx16 (sorting nexin 16)
- Nedd4 (NEDD4 E3 ubiquitin protein ligase)
- Gnptab (N-acetylglucosamine-1-phosphate transferase subunits alpha and beta)
- Vps4a (vacuolar protein sorting 4 homolog A)
- Washc1 (WASH complex subunit 1)
- Hspa8 (heat shock protein family A (Hsp70) member 8)
- Ap4m1 (adaptor related protein complex 4 subunit mu 1)
- Ap3d1 (adaptor related protein complex 3 subunit delta 1)
- Zfyve16 (zinc finger FYVE-type containing 16)
- Lhcgr (luteinizing hormone/choriogonadotropin receptor)
- Clu (clusterin)
- Gcc2 (GRIP and coiled-coil domain containing 2)
- Sorl1 (sortilin related receptor 1)
- Lamp2
- Vps53 (VPS53 subunit of GARP complex)
- Hgs (hepatocyte growth factor-regulated tyrosine kinase substrate)
- Scarb2 (scavenger receptor class B, member 2)
- Sort1 (sortilin 1)
- Laptm5 (lysosomal protein transmembrane 5)
- Lyset (lysosomal enzyme trafficking factor)
- Vps54 (VPS54 subunit of GARP complex)

GO term: protein localization to lysosome
A process in which a protein is transported to, or maintained in, a location within a lysosome.
Identifier: GO:0061462
Parent terms: is a protein localization to vacuole
Child terms with annotated genes: protein targeting to lysosome (27); neurotransmitter receptor transport, postsynaptic endosome to lysosome (2)
